SKNAS AUTONOMIC GANGLIA TenPx38
Homo sapiens, Enrichr library CCLE Proteomics 2020

Set type: proteins with high abundance in a cell line or tissue by mass spectrometry
Resource: https://portals.broadinstitute.org/ccle

Genes (370):
ADAM22, ADGRL2, AFG2A, ANKRA2, ANKRD20A1, ANKRD31, ANKRD40, ANTKMT, ANTXR2, ARFIP1, ARHGAP10, ARL10, ARL6, ARMC7, ASS1, ATN1, ATP6AP2, ATXN1L, ATXN2, ATXN7L2, B3GAT3, BAALC, BGN, BICD2, C10orf88,
C19orf53, C1orf35, C7, CA14, CACNA1F, CACNB2, CADM2, CAPN13, CBX2, CBX8, CCDC102A, CCDC137, CCDC180, CCDC59, CCDC85B, CCRL2, CD177, CD248, CDH2, CDK8, CDK9, CDKN2AIP, CELF4, CEP112, CEP15,
CEP44, CFI, CHGA, CLCN3, CMIP, COA1, COA5, COL19A1, COLEC11, COMMD3-BMI1, CPEB4, CPTP, CRABP1, CRYZ, CSAD, CSNK1G3, CUL1, CXorf49, CXXC1, CYGB, DBF4, DCAF5, DCAF7, DCHS1, DCLK2,
DCTD, DEPDC1B, DLL3, DNAH6, DPCD, DPM3, DUSP6, EFNA5, EFR3B, ELAVL3, ELAVL4, ELN, ELOA, ELOVL2, EMILIN1, ENDOV, ETV3, ETV5, EXOSC3, EXTL2, FAM171A2, FAM89A, FLNC, FOXK2, FSBP,
FSCN1, GAS1, GATA4, GATB, GCG, GCH1, GDAP2, GLI2, GLI3, GLMP, GMPR, GNB5, GOLGA3, HAND2, HDIP1, HGF, HHIP, HOXC4, HPF1, HSPA1L, HSPA2, HSPB6, IFNAR1, IGF2, IGF2BP3,
IGFBPL1, IGSF1, IL13RA2, IL6ST, INSM1, ISG20L2, ISOC1, ITGA1, ITGA11, ITGA5, ITGA8, ITGB5, JADE1, JAM2, KCTD12, KCTD2, KCTD3, KCTD8, KDR, KIDINS220, KIF3B, KIF5A, KLHDC3, KNOP1, L1TD1,
LAMP5, LARP6, LCORL, LIMS1, LRCH2, LRPAP1, LRRC59, LRRN4, LSM6, LUM, LYRM7, MAB21L1, MAP2K6, MCTP1, MDM4, MEIS1, MEIS2, METTL14, MPHOSPH9, MRM2, MRPL10, MRPL12, MRPL14, MRPL30, MRPL33,
MRPL34, MRPL53, MRPL58, MRPS18A, MSI1, MTCL3, MTG1, MTNAP1, MVK, MYH1, MYH15, MYH7, N4BP2L2, NACAD, NATD1, NCS1, NDUFS5, NEFM, NEK2, NELL2, NES, NFAT5, NICOL1, NKIRAS1, NME2,
NOL4, NOMO1, NOTCH3, NSUN3, NUDT12, NUDT6, PABPC1L, PABPC4, PAM, PANK3, PAPSS1, PARD3, PBX1, PCDHA13, PCDHGA11, PCGF2, PCOLCE, PDE3A, PDGFRB, PDZRN3, PEX11A, PGAM5, PHB1, PHC1, PHC2,
PHLDA1, PHOX2B, PHYHIPL, PIBF1, PIF1, PIK3R3, PLA2G12A, PLD3, POLR2K, POLR3GL, POP7, PPID, PPP1R10, PPP1R14A, PPP1R3F, PPP1R9B, PROX1, PRPF3, PRPF4, PRPH, PRSS12, PRXL2A, PSMC3IP, PSMC5, PSMD14,
PSMD7, PTN, PTPRK, PTRH2, PWWP2B, RAB11FIP2, RAN, RBM19, RBMS1, RBMS3, RBMXL1, RBP1, RBPMS2, RC3H2, RECQL5, RET, REV1, RILPL1, RIMS3, RIOX2, RNF157, RNF20, RPRD1A, RTEL1, RUNX1T1,
RUVBL1, S100A3, SAC3D1, SCG2, SCG3, SCHIP1, SDHAF4, SEMA4C, SEMA6A, SEPTIN11, SEPTIN2, SEPTIN6, SEPTIN7, SEPTIN8, SEPTIN9, SERPINC1, SEZ6L2, SH3BP5L, SH3D19, SHC1, SIT1, SLC35G2, SLC4A10, SLIT3, SNX16,
SPRED1, SPRED2, SPRY1, SRFBP1, STC2, STUB1, STX1A, SYNPO2, TACO1, TAF6, TBX18, TBX2, TCF4, TEN1, TGIF2LX, THSD7A, TIMM21, TMA16, TMEFF1, TMEM237, TMEM65, TMEM9, TNXB, TOR1AIP2, TOX,
TPST1, TRIM65, TRIM67, TRIM9, TSHZ1, TSLIG2, TSPYL5, TTLL4, TUB, TUSC1, TXLNB, TYRP1, UCHL5, UNC5B, UNC5C, UTP14C, VASN, VGF, WASF3, WASL, WT1, XIRP1, ZBTB12, ZBTB3, ZC2HC1A,
ZC4H2, ZFHX3, ZFHX4, ZFP36, ZFPM2, ZHX1, ZKSCAN4, ZMYND19, ZNF239, ZNF341, ZNF358, ZNF423, ZNF48, ZNF484, ZNF496, ZNF598, ZNF711, ZNF836, ZNF839, ZNHIT2
